increased cellular trehalose level during vegetative growth
Schizosaccharomyces pombe, PomBase single-locus phenotype annotations

A cell phenotype observed in the vegetative growth phase of the life cycle in which the amount of trehalose measured in a cell is higher than normal.

Identifier: FYPO:0001444
Parent terms: is a increased level of substance in cell during vegetative growth; is a increased cellular trehalose level
Child terms with annotated genes: increased cellular trehalose level during heat shock (3); increased cellular trehalose level during cellular response to osmotic stress (1)

Genes whose perturbation gives this phenotype (3):
- cwh43 (glycosylceramide biosynthesis protein): cwh43-G753R (amino_acid_mutation, Not assayed or wild type, Other) PMID:30072439
- ntp1 (alpha,alpha-trehalase Ntp1): ntp1-S51A (amino_acid_mutation, Not assayed or wild type, Substance quantification) PMID:15965643; ntp1-S71A (amino_acid_mutation, Not assayed or wild type, Substance quantification) PMID:15965643; ntp1-S6A (amino_acid_mutation, Not assayed or wild type, Substance quantification) PMID:15965643; 5 more
- tps1 (alpha,alpha-trehalose-phosphate synthase (UDP-forming)): tps1+ (wild_type, Overexpression, Enzyme assay data) PMID:10223994

Further genes annotated to more specific terms (1):
pka1
